GO term: deaminase activity
Species: Canis lupus familiaris
Database: Gene Ontology annotations
Description: Catalysis of the removal of an amino group from a substrate, producing a substituted or nonsubstituted ammonia (NH4+/NH2R).
Identifier: GO:0019239
Parent terms: is a hydrolase activity, acting on carbon-nitrogen (but not peptide) bonds
Child terms with annotated genes: double-stranded RNA adenosine deaminase activity (6); adenosine deaminase activity (10); cytidine deaminase activity (7); dCMP deaminase activity (2); glucosamine-6-phosphate deaminase activity (2); dCTP deaminase activity (1); guanine deaminase activity (1); 2'-deoxyadenosine deaminase activity (1); adenosine-phosphate deaminase activity (3); N6-methyl-AMP deaminase activity (1); 2-iminobutanoate/2-iminopropanoate deaminase activity (1)
Aspect: molecular function
Evidence codes: IBA biological aspect of ancestor; IEA electronic annotation

Genes annotated directly (1):
- RIDA (reactive intermediate imine deaminase A homolog): enables, IBA; IEA

Genes annotated directly: enables, IEA (6):
- AMPD1 (adenosine monophosphate deaminase 1)
- AMPD3 (adenosine monophosphate deaminase 3)
- MAPDA (N6-Methyl-AMP deaminase)
- GDA (guanine deaminase)
- ADA (adenosine deaminase)
- AMPD2 (adenosine monophosphate deaminase 2)

Further genes annotated to more specific terms (19):
- ADAD1 (adenosine deaminase domain containing 1)
- ADAD2 (adenosine deaminase domain containing 2)
- ADAR (adenosine deaminase RNA specific)
- ADARB1 (adenosine deaminase RNA specific B1)
- ADARB2 (adenosine deaminase RNA specific B2 (inactive))
- ADAT1 (adenosine deaminase tRNA specific 1)
- ADAT2 (adenosine deaminase tRNA specific 2)
- AICDA (activation induced cytidine deaminase)
- APOBEC1 (apolipoprotein B mRNA editing enzyme catalytic subunit 1)
- APOBEC2 (apolipoprotein B mRNA editing enzyme catalytic subunit 2)
- APOBEC3Z1 (apolipoprotein B mRNA editing enzyme, catalytic polypeptide-like 3Z1)
- APOBEC3Z3 (apolipoprotein B mRNA editing enzyme, catalytic polypeptide-like 3Z3)
- CDA (cytidine deaminase)
- CDADC1 (cytidine and dCMP deaminase domain containing 1)
- DCTD (dCMP deaminase)
- GNPDA1 (glucosamine-6-phosphate deaminase 1)
- GNPDA2 (glucosamine-6-phosphate deaminase 2)
- LACC1 (laccase domain multifunctional purine nucleosidase 1)
- ZBP1 (Z-DNA binding protein 1)
